RNA cap binding
Macaca mulatta, Gene Ontology annotations

Binding to a 7-methylguanosine (m7G) group or derivative located at the 5' end of an RNA molecule.

Identifier: GO:0000339
Parent terms: is a RNA binding
Child terms with annotated genes: RNA 7-methylguanosine cap binding (13); mRNA cap binding (4)
Aspect: molecular function
Evidence codes: IBA biological aspect of ancestor; IEA electronic annotation

Genes annotated directly (2):
- NCBP1 (nuclear cap binding protein subunit 1): enables, IEA; IBA
- NCBP3 (nuclear cap binding subunit 3): enables, IEA; IBA

Genes annotated directly: enables, IEA (8):
IFIT5 IMP3 ITGAE LARP1 LARP1B NCBP2 NCBP2L SNUPN

Further genes annotated to more specific terms (8):
EIF4E DCPS A0A5F8AC68 EIF4E3 GEMIN5 EIF4E2 EIF3D AGO2
